Disease: central precocious puberty 1
Species: Xenopus laevis
Database: Alliance of Genome Resources disease annotations
Description: A central precocious puberty that has material basis in heterozygous mutation in the KISS1R gene on chromosome 19p13.
Identifier: DOID:0112310
Synonyms: CPPB1
Parent terms: is a autosomal dominant disease; is a central precocious puberty
Evidence codes: IEA electronic annotation

Associated genes (2):
- kiss1r.S (KISS1 receptor S homeolog): implicated via orthology, IEA based on KISS1R (Hsa)
- kiss1r.L (KISS1 receptor L homeolog): implicated via orthology, IEA based on KISS1R (Hsa)
